DNASE1L2 (Homo sapiens): relations recorded in curated interaction databases

DNASE1L2 interacts with ABL1 (IntAct) [PMID 17474147]; ANXA9 (BioGRID) [PMID 33961781]; BLVRA (IntAct/BioGRID) [PMID 28514442, 33961781]; CCT6B (BioGRID) [PMID 26186194, 33961781]; CSK (BioGRID) [PMID 26186194]; FBXL4 (IntAct/BioGRID) [PMID 28514442, 33961781]; FYN (IntAct) [PMID 17474147]; GJA8 (BioGRID) [PMID 33961781]; HSPA2 (BioGRID) [PMID 33961781]; HSPA5 (IntAct/BioGRID) [PMID 28514442, 33961781]; INKA2 (IntAct/BioGRID) [PMID 26186194, 28514442, 33961781]; INSR (IntAct/BioGRID) [PMID 28514442]; METRN (BioGRID) [PMID 33961781]; MYO1E (BioGRID) [PMID 35271311]; PEMT (BioGRID) [PMID 33961781]; PHF13 (IntAct/BioGRID) [PMID 26186194, 28514442, 33961781]; POLL (BioGRID) [PMID 33961781]; PPIE (BioGRID) [PMID 33961781]; PTDSS1 (BioGRID) [PMID 33961781]; RPL23 (BioGRID) [PMID 26186194]; SLC19A2 (IntAct/BioGRID) [PMID 26186194, 28514442, 33961781]; SLC25A21 (IntAct/BioGRID) [PMID 26186194, 28514442, 33961781]; TBX20 (IntAct/BioGRID) [PMID 28514442, 33961781]; TRMT1L (BioGRID) [PMID 35831314]; ZNF154 (BioGRID) [PMID 33961781].